Organism: Homo sapiens
Source: Gene Ontology annotations
Aspect: biological process
Evidence codes: TAS traceable author statement

Genes annotated directly (1):
- ACMSD (aminocarboxymuconate semialdehyde decarboxylase): involved in, TAS PMID:12140278; TAS PMID:19843166

GO term: regulation of 'de novo' NAD biosynthetic process from L-tryptophan
Any process that modulates the frequency, rate or extent of 'de novo' NAD biosynthetic process from L-tryptophan.
Identifier: GO:1905012
Parent terms: is a regulation of amino acid metabolic process; is a regulation of purine nucleotide biosynthetic process; is a regulation of NAD metabolic process
Regulates: regulates 'de novo' NAD+ biosynthetic process from L-tryptophan
